Transcription factor: ZNF329 (zinc finger protein 329)
Species: Homo sapiens
Database: ChEA3, Enrichr query co-occurrence library
Content: the 300 genes that most often appear with the factor in gene lists submitted for enrichment analysis

Co-occurring genes (299):
EGR1, NCOA3, HOOK1, HOOK2, ZSCAN18, FOS, ITM2C, SMIM29, THBS1, PXDN, ZNF91, ZNF606, BHLHE40, GDF15, AURKB, SGK1, PKN1, DDIT4, LRIG1, GNPDA1, TXNIP, ID3, HHAT, SERPINB8, CTDSP2,
CDKN1A, SOCS2, CCND2, MLF2, CELSR1, PDPK1, CITED2, DUSP6, ZNF260, COLEC11, CADPS2, PCDHB16, DDR2, DLEC1, CCN2, GADD45B, BASP1, JUN, SOX4, FEM1C, ZNF256, NIBAN1, SLC7A5, FZD9, CHD6,
PRNP, FADS1, ZNF274, FHL2, OSER1, NRIP1, CYP1B1, ZNF134, PLK2, ID2, TRAF3, KLF4, POLR1G, PIGU, IER3, PLPPR3, IRS1, SESN1, DUSP5, ZNF320, FGFR1, ENC1, ARL4C, ATF3, COL5A1,
TNS3, IRS2, ZNF544, ZNF83, DHRS3, BTG2, SATB1, ABCB1, IFI6, EFNA2, SSBP2, CCN1, DPYSL2, BTG1, KLF6, ADM, DUSP12, TNFRSF21, POLR1B, IFIT1, NBEA, NEURL1, IFIT3, IGFBP5, PRSS23,
HECA, PGF, VCAN, MYC, NREP, NRCAM, GATD3, CXCL10, RND3, TLE1, PHLDA1, RHOB, ZNF227, ZNF43, ZFP30, ZFHX3, SRCAP, NDRG1, RGS2, ATP1B1, NEDD9, SLC38A1, H1-0, TP53INP1, PFKFB3,
CYFIP2, VEGFA, KDM5B, ABCG2, NAV2, SYT11, VSIG2, CHEK2, HMOX1, POPDC1, POLR2D, DUSP4, TENT5A, EGR3, NELL2, PRICKLE1, BCL6, SERPINE2, TENT5C, MARCKSL1, SLC2A3, ARID5B, MRTFA, ANXA3, NUAK1,
CDC42EP3, ZNF426, MAFB, IFI44, MELTF, GADD45A, LGALS1, ANXA1, ZNF528, ZNF772, ASNS, TSC22D3, KLHL24, ZNF615, PPP1R15A, H2BC21, EFNB2, STC2, ARHGEF3, CEMIP2, ZMAT3, FOSB, KLF12, SORL1, TIMP1,
LGALS3BP, NEDD4L, JUNB, CDK6, ZFP36L1, ROBO1, ZNF331, ATP8B2, INSIG1, FOXC1, PMAIP1, IRF2BPL, ZNF14, ZNF136, SPRY2, COL5A2, ITGA6, ID1, SLC7A11, CNTNAP2, HERC5, CHST15, CCND1, ZNF419, ZNF776,
ZNF211, ZNF529, CAMK2N1, ZNF266, CHAC1, ZFP14, CSRNP1, ZNF551, CREBRF, SYTL2, HOOK3, TIMP3, HDAC9, DEPTOR, IFIT2, LCOR, AFF3, PDE4DIP, CCNG2, LGALS13, PEG10, TMEM158, IGFBP3, CPEB4, SMIM14,
CD55, CXCR4, MECOM, BCAR3, MYADM, MT2A, RORA, DYRK2, UPP1, LAMP3, MX1, BAMBI, AHNAK, GARRE1, ENO2, LDLR, RHOBTB1, KLF10, QPCT, ZNF253, FN1, BMF, ARNT2, BEX2, TRIB1,
AKR1C3, ARRDC4, REPS2, KCTD12, MAFF, C3, ZNF420, ZNF585B, CYP21A2, TSPYL4, B3GNT2, IRF1, PDE4D, FST, ZNF264, FLNB, NMT2, GBP2, PLPP3, PDE4B, REXO2, XK, MKNK2, PFAS, NFIL3,
LIMA1, ST3GAL1, ST6GAL1, LITAF, MAP1B, IFI44L, TMEM268, JARID2, FRMD4A, S100A4, BACH2, HSPH1, INPP4B, BCL11B, TUBB2A, FKBP5, CXCL8, EPRS1, ABCA1, SLIT2, FAT1, TUBA1A, RUNX1, ZNF160
